very long chain acyl-CoA dehydrogenase deficiency
Homo sapiens, Alliance of Genome Resources disease annotations

A lipid metabolism disorder that is characterized by deficiency of the enzyme very long chain acyl-CoA dehydrogenase that results in the inability to convert very long chain fatty acids.

Identifier: DOID:0080155
Synonyms: ACADVL; ACADVLD; ACADVL-RELATED DISORDER; deficiency of very long-chain Acyl-CoA dehydrogenase; very long-chain Acyl Coenzyme A dehydrogenase deficiency; VLCAD-C
Parent terms: is a muscular disease; is a lipid metabolism disorder; is a mitochondrial metabolism disease
Evidence codes: IAGP association of genotype and phenotype; IEA electronic annotation

Associated genes (2):
- ACADL (acyl-CoA dehydrogenase long chain): implicated via orthology, IEA based on Acadl (Mmu)
- ACADVL (acyl-CoA dehydrogenase very long chain): implicated via orthology, IEA based on Acadvl (Mmu) | implicated, IAGP
